Organism: Rattus norvegicus
Source: Rat Genome Database Pathway Ontology annotations
Evidence codes: IDA direct assay; ISO sequence orthology; TAS traceable author statement

Genes annotated directly (20):
- Arnt (aryl hydrocarbon receptor nuclear translocator): ISO from PID; ISO PMID:22169972
- Arnt2 (aryl hydrocarbon receptor nuclear translocator 2): ISO PMID:22169972
- Crebbp (CREB binding lysine acetyltransferase): ISO from PID; ISO PMID:19364912; ISO PMID:20396958
- Cul2 (cullin 2): ISO PMID:19364912
- Egln1 (egl-9 family hypoxia-inducible factor 1): IDA PMID:12876291; TAS PMID:14597660; ISO from PID; 2 more
- Egln2 (egl-9 family hypoxia-inducible factor 2): ISO from PID; ISO PMID:20396958
- Egln3 (egl-9 family hypoxia-inducible factor 3): ISO from PID; ISO PMID:20396958
- Elob (elongin B): ISO from PID; ISO PMID:19364912
- Eloc (elongin C): ISO from PID; ISO PMID:19364912
- Ep300 (EP300 lysine acetyltransferase): ISO from PID; ISO PMID:19364912; ISO PMID:20396958
- Epas1 (endothelial PAS domain protein 1): ISO from PID; ISO PMID:20396958; ISO PMID:22169972
- Hif1a: IDA PMID:12388599; IDA PMID:15063765; IDA PMID:18614764; 3 more
- Hif1an: ISO from PID; ISO PMID:14597660; ISO PMID:19364912; 1 more
- Hif3a: TAS PMID:11237857; ISO PMID:22169972
- Os9 (OS9, endoplasmic reticulum lectin): ISO PMID:19364912
- Rack1 (receptor for activated C kinase 1): ISO PMID:19364912
- Rbx1 (ring-box 1): ISO PMID:19364912
- Sat1 (spermidine/spermine N1-acetyl transferase 1): ISO PMID:19364912
- Sat2 (spermidine/spermine N1-acetyltransferase family member 2): ISO PMID:19364912
- Vhl (von Hippel-Lindau tumor suppressor): IDA PMID:15063765; ISO from PID; ISO PMID:15611513; 1 more

Genes annotated directly: ISO from PID (73):
Abcb1a, Abcg2, Adm, Adora2a, Akt1, Aldoa, Aldoart2, Apex1, Bhlhe40, Bhlhe41, Bnip3, Ca9, Cited2, Cops5, Cp, Creb1, Cxcl12, Cxcr4, Edn1, Efna1, Eif3e, Elk1, Eng, Eno1, Epo,
Ets1, Fech, Flt1, Fos, Furin, Fxn, Gata2, Gck, Hdac7, Hk1, Hk2, Hmox1, Hnf4a, Id2, Igfbp1, Itgb2, Jun, Kdr, Ldha, Lep, Mcl1, Mmp14, Ncoa1, Ncoa2, Ndrg1,
Nos2, Npm1, Nt5e, Pfkfb3, Pfkl, Pgk1, Pgm1, Pkm, Plin2, Pou5f1, Serpine1, Sirt1, Slc11a2, Slc2a1, Smad3, Smad4, Sp1, Tert, Tf, Tff3, Tfrc, Twist1, Vegfa

Pathway: hypoxia inducible factor pathway
The hypoxia inducible transcription factor is activated in response to hypoxic conditions to promote the expression of many genes that play important roles in glucose and energy metabolism, angiogenesis and erythropoiesis.
Identifier: PW:0000360
Parent terms: is a transcription factor mediated signaling pathway; is a transcription pathway via transcription factor mediated signaling; part of oxygen homeostasis pathway
Child terms with annotated genes: altered hypoxia inducible factor pathway (1)
